ganglioside biosynthetic process via lactosylceramide (GO:0010706)
Mus musculus, miEAA, GO Annotations indirect mature

microRNAs (38):
- mmu-miR-1187
- mmu-miR-15a-5p
- mmu-miR-1930-5p
- mmu-miR-1952
- mmu-miR-1971
- mmu-miR-1981-5p
- mmu-miR-19b-3p
- mmu-miR-200a-3p
- mmu-miR-200b-3p
- mmu-miR-200c-3p
- mmu-miR-201-5p
- mmu-miR-204-5p
- mmu-miR-211-5p
- mmu-miR-218-5p
- mmu-miR-297a-5p
- mmu-miR-301b-3p
- mmu-miR-3059-5p
- mmu-miR-30e-5p
- mmu-miR-3110-5p
- mmu-miR-343
- mmu-miR-3471
- mmu-miR-369-3p
- mmu-miR-429-3p
- mmu-miR-466a-5p
- mmu-miR-466d-5p
- mmu-miR-466e-5p
- mmu-miR-466h-5p
- mmu-miR-466i-3p
- mmu-miR-466i-5p
- mmu-miR-466j
- mmu-miR-466k
- mmu-miR-466l-5p
- mmu-miR-466m-5p
- mmu-miR-466n-5p
- mmu-miR-466p-5p
- mmu-miR-5125
- mmu-miR-669m-5p
- mmu-miR-9-5p
